eye photoreceptor cell development
Homo sapiens, Harmonizome dataset GO Biological Process Annotations 2015

Development of a photoreceptor, a sensory cell in the eye that reacts to the presence of light. They usually contain a pigment that undergoes a chemical change when light is absorbed, thus stimulating a nerve. (Gene Ontology, GO_0042462)

Link: http://amigo.geneontology.org/amigo/term/GO:0042462
Set type: biological process

Genes (31):
TOPORS, NTRK2, FSCN2, NRL, RDH13, PRDM1, GNAT1, PDE6C, PAX6, TH, CNGA3, MYO7A, NR2E3, RP1, OLFM3, TRPM1, THY1, CABP4, PRKCI, CEP290, VEGFA, GNGT1, NAGLU, BBS4, CRB1,
HCN1, RPGR, TULP1, RPGRIP1, GNAT2, CCDC66
